HSP90AB1 (Homo sapiens): relations recorded in MSigDB transcription factor motif sets

HSP90AB1 has its expression controlled by ATF1; ATF2; ATF3; CREB1; ELK1; GABPA; GABPB2; HSF1; JUN; LEF1; MAFG; MAZ; MYC; MYOD1; NFE2L1; NFE2L2 [PMID 23023193]; SP1; TCF3.